GCN2-mediated signaling
Saccharomyces cerevisiae S288C, Gene Ontology annotations

A series of reactions in which a signal is passed on to downstream proteins within the cell via GCN2 (also known as EIF2AK4), an intracellular protein kinase that is activated by stress signals, such as amino acid starvation.

Identifier: GO:0140469
Synonyms: EIF2AK4-mediated signaling
Parent terms: is a integrated stress response signaling
Aspect: biological process
Evidence codes: IBA biological aspect of ancestor; IDA direct assay; IEA electronic annotation; IGI genetic interaction; IMP mutant phenotype

Genes annotated directly (5):
- YDL177C (uncharacterized protein): involved in, IBA
- MBF1 (multiprotein-bridging factor 1): involved in, IGI with GCN4 PMID:39566505; IMP PMID:39566505
- GCN1 (Gcn1p): involved in, IMP PMID:21239490; IDA PMID:33338396; IDA PMID:36441697
- YIH1 (Yih1p): involved in, IMP PMID:21239490; IBA
- GCN2 (serine/threonine-protein kinase GCN2): involved in, IDA PMID:10983975; IDA PMID:21849502; IMP PMID:7621831; IDA PMID:8798780; 1 more
